# ZNF541 (zinc finger protein 541)

Organism: Homo sapiens
Source: ChEA3 tissue library, skin
Content: genes co-expressed with the factor in samples of this tissue

Co-expressed genes (300):
CPNE6, AC139712.2, ART1, SCN10A, SCRT2, USP17L22, RP13-395E19.2, CICP13, USP17L15, GGTLC1, RP4-809F18.1, ABHD17AP6, USP17L16P, CSPG4P13, RP11-44K6.5, CH17-140K24.8, CYP2D6, DGKZP1, RP11-758I14.2, OR2AG2, RP11-339F13.2, EIF4BP3, TRIM43CP, CICP2, HK2P1,
SPATA31E1, RP11-81M19.1, FAM231A, GS1-590J6.2, APOA5, OR5D14, OR1N2, OR51A6P, RP11-393K19.1, MYH6, TFAP2D, ZAN, RP11-735A19.2, USP17L12, USP17L19, OR52M1, OR51G2, OR6K2, RP11-356C4.6, VN2R10P, NOS2P1, SLC9B1P3, MRGPRG, REXO1L2P, GGTLC3,
TAAR1, USP17L21, AC136352.2, RP11-451H23.2, RP11-69H14.9, PPP1R26P2, NIPA2P5, BNIP3P30, AC006499.4, OR2AJ1, SLC32A1, OR6M3P, RP11-200A13.3, SCGB1D5P, RP3-437C15.2, TRIM51HP, BNIP3P36, AP000435.3, NOS2P2, NIPA2P1, GGTLC2, CTD-2022H16.3, RP11-129H15.4, FAM90A17, PHKG1P2,
SOCS5P2, NTF6G, GPR148, OR10T1P, AC020915.2, OR5H15, RP4-730D4.1, MRPS17P9, OR2AG1, CTD-2319I12.10, SOCS5P1, DDX11L10, DPEP1, LHFPL7, AC073135.3, NLRP6, SLC22A7, RP13-75G22.1, RP11-395L14.13, DYNC1I2P1, AC080125.1, CICP9, GRM1, ADGRF3, ABHD17AP4,
PCDHA14, RP11-382B18.3, RP11-637O19.3, CCNP, EIF1P3, AHCYP2, GGT3P, WFIKKN2, RP11-44F21.4, MRGPRE, PRELID3BP6, RP11-626K17.5, GPR25, AC139103.1, CDC37P1, GGTLC5P, SPPL2B, AL590762.11, SBF1P1, PRAMEF14, PMM2P1, GPRASP3P1, RP11-147L13.7, KRT18P29, GMCL1P2,
GGT1, WBP1, MROH3P, BNIP5, HMGB3P6, RP11-616L12.4, NOP56, ADGRB1, KRT18P54, RP4-614C10.4, GRK1, RP5-981L23.2, HTR3E, RP11-373N24.2, TPBGL, SNHG32, HNRNPA1P10, KRT8P35, DUSP8P1, NDUFAF4P1, RP11-76H14.2, OSBPL9P4, U82695.5, AGRP, OR11I1P,
PKDREJ, LCT, RP11-173G21.1, FGG, ZNF705A, RP11-227D13.2, SLC6A19, RP11-433C9.3, MUC17, RGS16, PCDHB8, MUC22, SOX18, RP11-101B14.1, KHSRPP1, RP11-397G17.1, AC009948.7, RP11-38O23.4, HCFC2P1, VWA2, CTD-2224J9.7, RP11-1166P10.7, BTNL8, RP11-527L4.9, DNAJA1P1,
RP11-467J12.3, RP11-458I7.1, RP11-313I2.13, RP11-529J17.1, ADAMTS7P3, GRID2IP, KRTAP5-11, MEP1B, ALDH7A1P1, KRT8P38, ESPNP, DDX11L5, LILRA3, MEP1A, RP11-757F18.3, CA15P2, ZNF263, RP11-261C10.8, ABCG8, SLC4A1, RP1-180M12.1, CDHR2, USP17L20, FBN3, REG1B,
RACK1, RP5-875O13.6, MAGEB6, FAAH, CD300A, PHF24, FEM1A, ALPI, CYP4F27P, OR1R1, RP11-126O22.11, KRT18P52, ELK2BP, RP11-126O22.10, RP11-126O22.4, RP11-126O22.9, RP11-126O22.6, HSD3BP4, CCL25, SIRPAP1, FXYD1, GAGE12H, RP11-738O11.13, ZC2HC1B, AC079776.6,
POM121L3P, GAGE13, C1QTNF8, RNF186, RP11-320N7.1, CTD-2278I10.6, GUCA2A, APOA4, KRT8P7, VN1R13P, KRT8P20, USP17L2, GOLGA8G, CDHR5, C19orf67, ACY3, OR2R1P, RARRES2P6, TRABD2B, RP11-388G3.1, MRPS21P1, RP11-73B2.6, EGLN1P1, MALRD1, RP4-592A1.2,
PPP1R12BP1, RHOT1P2, RP11-613E4.5, UGT2A3, RP11-368M16.5, ENPP7, FCGR2A, SSTR3, SERBP1P4, PRAMEF31P, IGKV1OR10-1, RP11-248C1.3, ARK2C, RP11-164C12.1, RP11-486O13.3, REM1, GCM2, RP11-449D8.3, MYO1A, CLRN3, CHRNA4, DPYS, HNRNPA1P43, HOXC5, RP11-166N6.3,
RP11-329N22.2, RP11-284B18.3, CRISP1, AC005539.2, CYP2C19, APOB, RHBDF1P1, CACYBPP3, CTD-2272D18.2, TMEM25, POLR2MP1, TDRD5, KRT17P3, BRAT1, SNX18P9, ZNF493, SMIM24, DDX39B, PAICSP4, ABCB11, UGT2B17, EPO, GON4L, AQP10, RP11-112J1.1
